Gene list: NCI-H2122
Species: Homo sapiens
Database: Harmonizome dataset COSMIC Cell Line Gene Mutation Profiles
Set type: cell line
Association: gene-cell line associations by mutation of gene in cell line
Measurement: gene mutation by data aggregation

Genes (190):
IGSF3 OTC SLC9B1 OR14K1 KRAS APOL4 HCN3 SPTBN5 PF4 UTP14C SGMS1 TEX14 PLA2G4F FZD1 LINS1 JRKL MUC5B ZNF574 FTMT OR5AC2 RPS12P22 MSR1 STK11 TRIM42 COL6A3
LILRB1 ILF3 UBR4 GPC5 COL28A1 TMEM187 PRODH2 GLIS3 CFAP65 LRBA GRM6 RIPK4 DIAPH2 CYP24A1 SLC6A19 OR10X1 MAPKBP1 TRIM23 RELN TCOF1 GRIN2A FAT2 PIK3C2G IGF2BP2 TTF2
NOTCH1 MTMR9 XIRP1 CAMSAP2 TMEM132D TMEM164 CSNK1E STAB1 ONECUT1 PI4K2A MUC5AC LRRC32 THBS4 BSN TM9SF1 PCDHA1 PRDM7 SLC22A25 RGL1 PCDHG@ UBE2SP2 CAPN14 PATL1 OR5T3 CHRNA4
PIGC ZFP82 WDFY3 AGRN DLL1 RNF20 TSPAN18 DSTYK ZNF251 COL6A2 TRIP13 KEAP1 WDR13 ZNF331 RHBDF1 NLRP10 CDKL5 PCDHA3 IKZF2 FSTL5 KLHDC2 UACA ZFR PDE10A RBM12B-AS1
C2CD5 NLRP4 FOLH1B CECR2 PHEX CREBBP SESN2 LRRC15 PARP1 RP1L1 ZNF672 ADAMTS7 HPSE2 MGAT5B PRR23B HIVEP2 MUSK SV2A HSPA8 OR2A2 FCRLA SEPTIN1 DSG1 RASL10B MXRA5
OR5T2 ACACA USP34 KCTD8 ATG3 COL20A1 CDH23 IGSF21 ZNF345 PCNX3 SLC4A2 SLC6A2 RHBDF2 NR2F1 ANKRD30A STYXL2 GPR141 SGSM1 TTN FGFR4 DEPDC1B ARHGAP6 EML6 SEMA5A RUSC2
LRFN2 GHR GABRA1 TESK1 PBXIP1 OGDH C3 ZXDB OR2M3 COL25A1 GPA33 RNF111 PCDHA8 VSIG10 ABCA2 DHX32 SCAF11 PRORP STAG3 LAMA1 ANAPC1 CDH10 FUT2 MAP7D1 INTS1
GPR183 ALS2CL EBF3 SPATA19 TUBB3 ANK2 TP53 MYO1B HEPH DYM CDH1 RMDN2 TREM1 PCDHGA2 MCMBP
